Organism: Homo sapiens
Source: GeneSigDB
Tissue: Colon
Study organism: Human
Platform: Custom cDNA Array
Source paper: PMID 15982419, Table21

Genes (43):
GAS1, PRKCE, COX4I1, TTC39C, SHISAL2A, TXK, LTBP2, SGPP2, L3MBTL4, ITGAE, KRCC1, DUS3L, IGFBP2, GFAP, COX18, HBB, AFP, CTDSP1, ZNF496, NAA10, IPO9, SHMT2, ZBED11, SATB2, UGGT2,
VDR, SLC35F2, SULT1A4, OSBPL2, CLU, GATA3, XIAP, TCAIM, SMIM19, APOB, MPV17L2, CCNYL1, PAG1, LRP8, VEGFB, MGP, RUFY2, DNAJC27

Signature: Colon_Salahshor05_47genes
Table 2. Genes downregulated in all adenomas compared to normal mucosa (p < 0.05). Differentially expressed genes identified in adenomas compared to corresponding normal tissue. In total  84 genes showed significant differential expression in all three adenomas compared to normal-appearing epithelial cells (p < 0.05). Thirty-seven genes were up-regulated (Table 1)  and 47 down-regulated (Table 2). PSG9 showed a consistent 2-fold over-expression in all adenomas compared to normal mucosa (p < 0.006)
